Gene set: Bardet-Biedl Syndrome
Species: Homo sapiens
Database: Harmonizome dataset CTD Gene-Disease Associations
Description: An autosomal recessive disease that results from mutations in multiple BBS genes affecting cellular cilia structure or function (ciliopathy) resulting in variable presentation and characterized principally by obesity, retinitis pigmentosa,vision loss, polydactyly, mental retardation, hypogonadism, and renal failure in some cases. (Human Disease Ontology, DOID_1935)
Link: http://ctdbase.org/detail.go?type=disease&acc=MESH:D020788
Set type: disease
Association: gene-disease associations by manual literature curation
Measurement: association by literature curation

Genes (16):
- ARL6 (ARF like GTPase 6)
- WDPCP (WD repeat containing planar cell polarity effector)
- BBS12 (Bardet-Biedl syndrome 12)
- BBS10 (Bardet-Biedl syndrome 10)
- BBS7 (Bardet-Biedl syndrome 7)
- BBS4 (Bardet-Biedl syndrome 4)
- BBS5 (Bardet-Biedl syndrome 5)
- BBS2 (Bardet-Biedl syndrome 2)
- BBS1 (Bardet-Biedl syndrome 1)
- BBS9 (Bardet-Biedl syndrome 9)
- CEP290 (centrosomal protein 290)
- TTC8 (tetratricopeptide repeat domain 8)
- MKS1 (MKS transition zone complex subunit 1)
- MKKS (MKKS centrosomal shuttling protein)
- TMEM67 (transmembrane protein 67)
- TRIM32 (tripartite motif containing 32)
